Organism: Xenopus tropicalis
Source: Alliance of Genome Resources disease annotations
Evidence codes: IEA electronic annotation

Associated genes (1):
- ano6 (anoctamin 6): implicated via orthology, IEA based on ANO6 (Hsa)

Disease: Scott syndrome
A blood coagulation disease characterized by autosomal recessive inheritance of hemorrhagic episodes due to impaired platelet coagulant activity that has material basis in homozygous mutation in the TMEM16F gene on chromosome 12q12.
Identifier: DOID:0111052
Synonyms: ANO6-RELATED CONDITION; BDPLT7; bleeding abnormality due to deficiency of platelet biding of factor X; familial prothrombin consumption inhibitor; familial prothrombin conversion defect; platelet-type bleeding disorder 7
Parent terms: is a syndrome; is a Inherited Blood Coagulation Disease
